Gene list: heat map Clust3 genes up with ROSI treatment
Species: Homo sapiens
Database: Enrichr library Enrichr Users Contributed Lists 2020
Set type: gene lists contributed by users
Resource: https://maayanlab.cloud/Enrichr

Genes (24):
AK5, ATG9B, CNGB1, COL17A1, DGKG, FCRL1, FCRL2, HEY1, HSD17B1, IGDCC4, IGIP, JPX, MICALL2, MTUS2, PIK3IP1, PRSS12, QRFP, RARB, SEC31B, SLC39A2, SRL, TRAF4, ZAN, ZFPM1
